spondylometaphyseal dysplasia Kozlowski type
Homo sapiens, Alliance of Genome Resources disease annotations

A spondylometaphyseal dysplasia characterized by vetebral platyspondyly and overfaced pedicles, scoliosis, and mild metaphyseal abnormalities in the pelvis that has material basis in heterozygous mutation in the TRPV4 gene on chromosome 12q24.11.

Identifier: DOID:0111554
Synonyms: dysmorphism arthrogryposis skeletal maturation advanced; Jequier-Kozlowski syndrome; skeletal dysplasia Jequier-Kozlowski type; SMDK; SMD, Kozlowski Type
Parent terms: is a autosomal dominant disease; is a spondylometaphyseal dysplasia
Evidence codes: IAGP association of genotype and phenotype

Associated genes (1):
- TRPV4 (transient receptor potential cation channel subfamily V member 4): implicated, IAGP
